Organism: Rattus norvegicus
Source: Rat Genome Database disease ontology annotations
Evidence codes: ISO sequence orthology

Genes annotated directly (1):
- Huwe1 (HECT, UBA and WWE domain containing E3 ubiquitin protein ligase 1): ISO from ClinVar PMID:25741868

Disease: chromosome Xp11.22 duplication syndrome
A non-syndromic X-linked intellectual disability characterized by moderate intellectual disability and slow speech development that has material basis in duplication of a small region within chromosome Xp11.22 involving both the HSD17B10 and HUWE1 genes.
Identifier: DOID:0112037
Synonyms: MRX17; MRX31; X-linked mental retardation 17; X-linked mental retardation 31; Xp11.22 microduplication syndrome
Parent terms: is a non-syndromic X-linked intellectual disability; is a chromosomal duplication syndrome
